Gene set: TG(22:5(4Z,7Z,10Z,13Z,16Z)/20:4(5Z,8Z,11Z,14Z)/20:4(8Z,11Z,14Z,17Z))
Species: Homo sapiens
Database: Harmonizome dataset HMDB Metabolites of Enzymes
Link: http://www.hmdb.ca/metabolites/HMDB55064
Set type: metabolite
Association: protein-metabolite associations by manual literature curation
Measurement: association by literature curation

Genes (34):
LIPE, MOGAT1, APOA4, APOA5, LPL, PNLIPRP2, CPT1B, LIPG, PNPLA4, APOE, PNPLA3, DGAT1, PLB1, CPT2, PNLIPRP1, P4HB, CD36, CPT1A, APOA1, CES1, CETP, MOGAT3, CEL, SLC27A1, MTTP,
LIPA, LIPC, APOC3, MGLL, APOB, MOGAT2, PNLIP, DGAT2, LIPF
